microRNA set: GO0061156 pulmonary artery morphogenesis
Species: Mus musculus
Database: miEAA, miRWalk GO mature

microRNAs (4):
- mmu-miR-34b-5p
- mmu-miR-16-5p
- mmu-miR-181a-5p
- mmu-miR-124-3p
